Therapeutic Target Database, clinical trial target

Drugs by highest clinical status
Phase 2: Lu-AA39959 (modulator); AZD-2927 (modulator); ATI-2042 (antagonist)
Discontinued in Phase 1: Lu-AA38466 (modulator)
Terminated: AZD-0902 (antagonist)


Target: Ion channel unspecific (IC)
